vertebral hypersegmentation and orofacial anomalies
Xenopus tropicalis, Alliance of Genome Resources disease annotations

A syndrome characterized by supernumerary cervical, thoracic, and/or lumbar vertebrae, in association with supernumerary ribs that has material basis in heterozygous mutation in the GDF11 gene on chromosome 12q13.

Identifier: DOID:0070418
Synonyms: GDF11-RELATED CONDITION; VHO
Parent terms: is a autosomal dominant disease; is a spinal disease; is a syndrome
Evidence codes: IEA electronic annotation

Associated genes (3):
- gdf11 (growth differentiation factor 11, gene 1): implicated via orthology, IEA based on GDF11 (Hsa), myo (Dme)
- mstn (myostatin, gene 1): implicated via orthology, IEA based on myo (Dme)
- mstn.2 (myostatin, gene 2): implicated via orthology, IEA based on myo (Dme)
